Organism: Danio rerio
Source: Alliance of Genome Resources disease annotations
Evidence codes: IEA electronic annotation

Associated genes (8):
- mapk8b (mitogen-activated protein kinase 8b): implicated via orthology, IEA based on MAPK8 (Hsa)
- traf3ip2a (TRAF3 interacting protein 2a): implicated via orthology, IEA based on TRAF3IP2 (Hsa)
- il17rc (interleukin 17 receptor C): implicated via orthology, IEA based on IL17RC (Hsa)
- il17a/f1 (interleukin 17a/f1): implicated via orthology, IEA based on IL17F (Hsa)
- mapk8a (mitogen-activated protein kinase 8a): implicated via orthology, IEA based on MAPK8 (Hsa)
- wu:fl23c11 (wu:fl23c11): implicated via orthology, IEA based on IL17RC (Hsa)
- il17a/f3 (interleukin 17a/f3): implicated via orthology, IEA based on IL17F (Hsa)
- traf3ip2b (TRAF3 interacting protein 2b): implicated via orthology, IEA based on TRAF3IP2 (Hsa)

Further genes annotated to more specific terms (3):
- stat1b (signal transducer and activator of transcription 1b)
- stat1a (signal transducer and activator of transcription 1a)
- il17ra1a (interleukin 17 receptor A1a)

Disease: chronic mucocutaneous candidiasis
A candidiasis that refers to a heterogeneous group of disorders characterized by recurrent or persistent superficial fungal infections located in skin, located in mucous membrane, or located in nail due to T-cell defects, has-agent Candida species and has symptom scaling of skin lesions, has symptom thickening of nails, has symptom swollen periungal tissue, and has symptom scarring of the scalp.
Identifier: DOID:2058
Synonyms: chronic mucocutaneous candidiases
Parent terms: is a candidiasis; is a dermatomycosis; is a nail disease
Child terms with annotated genes: immunodeficiency 31C (2); immunodeficiency 51 (1)
